Cppaapa
Caenorhabditis elegans, WormBase anatomy annotations

Embryonic cell of pedigree Cppaapa.

Identifier: WBbt:0005926
Parent terms: is a body wall muscle cell from C lineage; is a embryonic cell; is a VLR

Genes expressed here (3):
- hcp-3 (Histone H3-like centromeric protein hcp-3): uncertain, WBPaper00005281
- hlh-1 (Myoblast determination protein 1 homolog): WBPaper00001358; WBPaper00002044
- pha-1 (F-box domain-containing protein;FTH domain-containing protein): WBPaper00002047
